# BENZOIC ACID

Organism: Homo sapiens
Source: Probes & Drugs

Targets (12):
- CLCA: substrate
- DAO (D-amino acid oxidase): biochemical pActivity 5.05
- LEF: biochemical pActivity 5.9
- NAPRT (nicotinate phosphoribosyltransferase): biochemical pActivity 8.72
- PPO1: biochemical pActivity 5.34
- PPO2: biochemical pActivity 5.34
- PPO3: biochemical pActivity 5.34
- PPO4: biochemical pActivity 5.34
- RAB9A (RAB9A, member RAS oncogene family): inhibitor
- SLC18A2 (solute carrier family 18 member A2): biochemical pActivity 4.75
- SLC22A20P (solute carrier family 22 member 20, pseudogene): cellular pActivity 4.86
- TSHR (thyroid stimulating hormone receptor): biochemical pActivity 5.0
